Organism: Xenopus tropicalis
Source: Gene Ontology annotations
Aspect: molecular function
Evidence codes: IBA biological aspect of ancestor

Genes annotated directly (3):
- ercc6l (excision repair cross-complementation group 6 like): enables, IBA
- rad54b (RAD54 homolog B): enables, IBA
- rad54l (RAD54 like): enables, IBA

GO term: DNA translocase activity
Generation of movement along a single- or double-stranded DNA molecule, driven by ATP hydrolysis.
Identifier: GO:0015616
Parent terms: is a ATP-dependent activity, acting on DNA
